# Increased body weight

Organism: Homo sapiens
Source: Human Phenotype Ontology gene annotations
Further genes annotated only to more specific terms: 396

Abnormally increased body weight.

Genes with this phenotype in their diseases (40):
- RAI1 (retinoic acid induced 1): Smith-Magenis syndrome (OMIM:182290, 10/30)
- CFI (complement factor I): HELLP syndrome (ORPHA:244242, frequent)
- CDKN2A (cyclin dependent kinase inhibitor 2A): Adrenocortical carcinoma (ORPHA:1501, frequent)
- PHKG2 (phosphorylase kinase catalytic subunit gamma 2): Glycogen storage disease due to liver phosphorylase kinase deficiency (ORPHA:264580, very rare)
- USP48 (ubiquitin specific peptidase 48): Cushing disease (ORPHA:96253, frequent)
- ARMC5 (armadillo repeat containing 5): ACTH-independent macronodular adrenal hyperplasia 2 (OMIM:615954, occasional); Cushing syndrome due to bilateral macronodular adrenocortical disease (ORPHA:189427, occasional)
- TERT (telomerase reverse transcriptase): Adrenocortical carcinoma (ORPHA:1501, frequent)
- PRKACA (protein kinase cAMP-activated catalytic subunit alpha): pigmented nodular adrenocortical disease, primary, 4 (OMIM:615830)
- YY1 (YY1 transcription factor): Insulinoma (ORPHA:97279, frequent)
- RNU2-2 (RNA, U2 small nuclear 2): developmental and epileptic encephalopathy 119 (OMIM:621304, 1/1)
- ATP7B (ATPase copper transporting beta): Wilson disease (ORPHA:905, very frequent)
- HNF4A (hepatocyte nuclear factor 4 alpha): Congenital hyperinsulinism due to HNF4A deficiency (ORPHA:263455, very frequent)
- ZNRF3 (zinc and ring finger 3): Adrenocortical carcinoma (ORPHA:1501, frequent)
- USP8 (ubiquitin specific peptidase 8): Cushing disease (ORPHA:96253, frequent)
- PDE11A (phosphodiesterase 11A): Carney complex (ORPHA:1359, occasional)
- GNAS (GNAS complex locus): Cushing syndrome due to bilateral macronodular adrenocortical disease (ORPHA:189427, occasional)
- THRB (thyroid hormone receptor beta): thyroid hormone resistance, generalized, autosomal recessive (OMIM:274300, 1/1)
- DST (dystonin): lethal congenital contracture syndrome 12 (OMIM:621511, 1/1)
- HELLPAR (HELLP associated long non-coding RNA): HELLP syndrome (ORPHA:244242, frequent)
- FDXR (ferredoxin reductase): multiple mitochondrial dysfunctions syndrome 9B (OMIM:620887, 1/1)
- PHIP (PHIP subunit of CUL4-Ring ligase complex): PHIP-related behavioral problems-intellectual disability-obesity-dysmorphic features syndrome (ORPHA:589905, frequent)
- CHASERR (CHD2 adjacent suppressive regulatory RNA): neurodevelopmental disorder with dysmorphic facies, absent speech and ambulation, and brain abnormalities (OMIM:621012, 1/1)
- UBE2A (ubiquitin conjugating enzyme E2 A): intellectual developmental disorder, X-linked, syndromic, Nascimento type (OMIM:300860, 1/5)
- BRAF (B-Raf proto-oncogene, serine/threonine kinase): Cushing disease (ORPHA:96253, frequent)
- CFH (complement factor H): HELLP syndrome (ORPHA:244242, frequent)
- CDH23 (cadherin related 23): Cushing disease (ORPHA:96253, frequent)
- CTNNB1 (catenin beta 1): Adrenocortical carcinoma (ORPHA:1501, frequent)
- PHKA2 (phosphorylase kinase regulatory subunit alpha 2): Glycogen storage disease due to liver phosphorylase kinase deficiency (ORPHA:264580, very rare)
- PRKAR1A (protein kinase cAMP-dependent type I regulatory subunit alpha): Adrenocortical carcinoma (ORPHA:1501, frequent); Carney complex (ORPHA:1359, occasional)
- MAGEL2 (MAGE family member L2): Schaaf-Yang syndrome (ORPHA:398069, frequent)
- PHKB (phosphorylase kinase regulatory subunit beta): Glycogen storage disease due to liver and muscle phosphorylase kinase deficiency (ORPHA:79240, very rare)
- CD46 (CD46 molecule): HELLP syndrome (ORPHA:244242, frequent)
- NSD1 (nuclear receptor binding SET domain protein 1): Sotos syndrome (OMIM:117550, 1/1)
- THRA (thyroid hormone receptor alpha): congenital nongoitrous hypothyroidism 6 (OMIM:614450)
- TP53 (tumor protein p53): Cushing disease (ORPHA:96253, frequent); Adrenocortical carcinoma (ORPHA:1501, frequent)
- NR3C1 (nuclear receptor subfamily 3 group C member 1): Cushing disease (ORPHA:96253, frequent)
- ATRX (ATRX chromatin remodeler): Cushing disease (ORPHA:96253, frequent)
- MEN1 (menin 1): Insulinoma (ORPHA:97279, frequent)
- YWHAZ (tyrosine 3-monooxygenase/tryptophan 5-monooxygenase activation protein zeta): Popov-Chang syndrome (OMIM:618428, 1/1)
- KDM1A (lysine demethylase 1A): Cushing syndrome due to bilateral macronodular adrenocortical disease (ORPHA:189427, occasional)

Identifier: HP:0004324
Parent terms: is a Abnormality of body weight
Child terms with annotated genes: Obesity (364); Large for gestational age (54); Overweight (53)
